# IRF5 (interferon regulatory factor 5)

Organism: Homo sapiens
Source: ChEA3 tissue library, heart
Content: genes co-expressed with the factor in samples of this tissue

Co-expressed genes (300):
LRRC25, LAPTM5, C1QA, GNA15, C1QC, C1QB, PRSS36, AIF1, SLAMF8, RNASE1, CD53, PILRA, CD300LF, CD4, CD52, CLEC10A, TCAP, LYNX1, TNFSF13, SCN1B, FCGR3A, ALOX5, MAFB, PTAFR, HLA-DMA,
HLA-DRA, MARCHF2, VSIG4, PIK3R5, DOK2, IFI30, GPX3, MB, GSN, ARHGAP30, CCL13, CD300LB, THEMIS2, SPRYD3, FCER1G, NOD2, ITGAM, TIPE2, HLA-DRB3, NINJ1, CD74, HAX1, NOC2LP1, C1orf162, FPR3,
CTSH, CIDEB, CSF1R, ACKR1, HLA-DPB1, TOMM40L, BATF, SELPLG, SLC25A4, ARRB2, CFP, ARHGAP27, IRF8, ZBTB47, HLA-DPA1, UBL4A, MARCO, S1PR4, DPT, MS4A4A, PNPLA2, C3orf18, TCN2, CD14, NRROS,
NR1H2, GYPC, MLX, CKM, IGHV3-7, NLRP3, AIFM2, NDUFB10, TBXAS1, FAM50B, RILP, FABP3, SERPINB6, CLEC4G, IGLV2-11, TMEM120A, CTSD, PEBP4, SYNDIG1, FBXW5, MRPL24, SPI1, CKMT2, CBX7, LDHD,
FBXW4, CES2, MRPS18B, TRPM2, CUEDC1, PLAAT4, C1orf115, BCL7B, IFI35, CD5, SIRT2, FCMR, FGR, MSRA, C3AR1, SIGLEC1, PHYHIP, CRYAB, GALNT18, DYNLL2, PACSIN3, TMEM109, GIMAP1-GIMAP5, DBNDD2, NDUFB9,
RPL3L, AGPAT2, CYC1, RAMP3, HHATL, TAPBPL, PMP22, RSAD1, ASB13, HEYL, TNFSF12, BCL2L2, SEMA3G, DDO, MAF1, HMOX2, LHX6, IGLV3-21, SYNPO, IGLV3-19, TMEM205, LRPAP1, EIF3K, PTGES2, IGHA1,
ACADS, CTSB, SLC25A11, IGHV3-33, SLCO2B1, SOD3, HSPA12B, WI2-1896O14.1, HCK, ACSS1, PIGT, CD8A, NFS1, IGKV1-9, PRADC1, BCS1L, HLA-DMB, SDHB, NDUFS2, COX14, IGLV2-8, IGHV3-15, LCP2, INPP5K, RILPL1,
ITGA7, PTGDS, PLPP7, PEBP1, ECHS1, COQ6, LGALS3BP, ARMH3, PPP1R12C, MYO1F, CEACAM4, FLOT1, AQP1, UQCRFS1, COX4I1, WFS1, ESAM, PCOLCE2, MOCS1, A4GALT, ST6GALNAC2, RNASE6, CMC4, CHCHD2, CPT1B,
ADI1, CSRP3, OXCT2P1, SRRM3, SUCLG1, CCDC107, CST7, HSPB8, COX5B, HADHB, DBI, NCF4, PGM5, NDUFAF1, TMEM150B, CTSG, MFNG, ITGB7, MOB3C, IGLV2-14, TMC8, EEF1A2, KIF1C, ANXA11, DUSP22,
GATB, TNNI3, CYSTM1, UBE2D4, IGHV4-39, SURF1, CLTB, B3GALT4, S100A1, NDUFA13, RAMP1, SLC43A3, NRN1, SNAPIN, GTF3A, SGCA, MRPL54, GOT1, PERM1, IL2RG, TRIM54, CD2, SRL, MRPL16, NDUFA8,
ADPRH, HLA-B, PLPP1, NENF, BSG, MRPL41, TMIGD3, BDH1, HPCAL1, NKG7, NDUFS8, ACO2, PSMD8, HDAC11, ARHGEF10L, COQ8A, FUNDC2, TMEM176A, IGHV3-23, CCND3, STAB1, MACROD1, SERPING1, MRPL33, ECSIT,
NMRK2, RIPK3, TMEM273, VEGFB, TYMP, ALAS1, POMGNT2, PARVG, NAXE, HINT2, RASL12, CD86, NDUFB8, ACSS2, ESRRA, DCXR, PTP4A3, FOXO4, ACOT2, SGCG, ITPK1, FARS2, PLA2G5, NOL3, PSMB10
